Structure: mid diencephalic organizer
Species: Danio rerio
Database: Alliance of Genome Resources curated wild-type expression
Description: Portion of tissue composed of the signal-generating cells within the zona limitans intrathalamica.
Identifier: ZFA:0005757
Synonyms: MDO; mid-diencephalic organizer
Parent terms: is a anatomical entity; is a portion of tissue; part of zona limitans intrathalamica
Aspect: zebrafish anatomy

Genes expressed here (6):
- otx2b (orthodenticle homeobox 2b): (Pharyngula:Prim-5, RNA in situ) PMID:22475147; (Pharyngula:Prim-5, RNA in situ) PMID:24528677
- shha (sonic hedgehog signaling molecule a): (Pharyngula:Prim-25, RNA in situ) PMID:22475147; (Pharyngula:Prim-5, RNA in situ) PMID:22475147; 1 more
- shhb (sonic hedgehog signaling molecule b): (Pharyngula:Prim-5, RNA in situ) PMID:22475147
- wnt3 (wingless-type MMTV integration site family, member 3): (Pharyngula:Prim-5, RNA in situ) PMID:22475147
- wnt3a (wingless-type MMTV integration site family, member 3A): (Pharyngula:Prim-5, RNA in situ) PMID:22475147
- wnt8b (wingless-type MMTV integration site family, member 8b): (Pharyngula:Prim-5, RNA in situ) PMID:22475147
